Organism: Homo sapiens
Source: Harmonizome dataset DGIdb Drug Targets 2026
Set type: drug
Association: protein-drug associations by data aggregation and curation
Measurement: association by data aggregation

Genes (9):
- WRN (WRN RecQ like helicase)
- BLM (BLM RecQ like helicase)
- ADRA2C (adrenoceptor alpha 2C)
- RECQL (RecQ like helicase)
- APEX1 (apurinic/apyrimidinic endodeoxyribonuclease 1)
- FEN1 (flap structure-specific endonuclease 1)
- POLI (DNA polymerase iota)
- POLK (DNA polymerase kappa)
- KCNH2 (potassium voltage-gated channel subfamily H member 2)

Gene list: JP1302
Link: https://dgidb.org/results?searchType=drug&searchTerms=JP1302
